GO term: oxidoreductase activity, acting on a sulfur group of donors, disulfide as acceptor
Species: Pseudomonas aeruginosa PAO1
Database: Gene Ontology annotations
Description: Catalysis of an oxidation-reduction (redox) reaction in which a sulfur-containing group acts as a hydrogen or electron donor and reduces disulfide.
Identifier: GO:0016671
Synonyms: oxidoreductase activity, acting on sulphur group of donors, disulphide as acceptor
Parent terms: is a oxidoreductase activity, acting on a sulfur group of donors
Child terms with annotated genes: phosphoadenylyl-sulfate reductase (thioredoxin) activity (1); peptide-methionine (S)-S-oxide reductase activity (1); peptide-methionine (R)-S-oxide reductase activity (1); L-methionine (S)-S-oxide reductase activity (1); L-methionine (R)-S-oxide reductase activity (1); adenylyl-sulfate reductase (thioredoxin) activity (1)
Aspect: molecular function
Evidence codes: IEA electronic annotation

Genes annotated directly (1):
- PA2827 (methionine sulfoxide reductase B): enables, IEA

Further genes annotated to more specific terms (3):
cysH, PA2822, msrA
